regulation of apoptotic DNA fragmentation (GO:1902510)
Mus musculus, miEAA, GO Annotations indirect mature

microRNAs (5):
mmu-miR-17-5p, mmu-miR-23a-3p, mmu-miR-425-5p, mmu-miR-541-5p, mmu-miR-615-5p
